GO term: positive regulation of protein ubiquitination
Species: Mus musculus
Database: Gene Ontology annotations
Description: Any process that activates or increases the frequency, rate or extent of the addition of ubiquitin groups to a protein.
Identifier: GO:0031398
Synonyms: up regulation of protein ubiquitination; up-regulation of protein ubiquitination; upregulation of protein ubiquitination
Parent terms: is a regulation of protein ubiquitination; is a positive regulation of protein modification by small protein conjugation or removal
Regulates: positively regulates protein ubiquitination
Child terms with annotated genes: positive regulation of ubiquitin-protein transferase activity (9); positive regulation of protein autoubiquitination (3); positive regulation of protein monoubiquitination (6); positive regulation of protein polyubiquitination (23)
Aspect: biological process
Evidence codes: IBA biological aspect of ancestor; IDA direct assay; IEA electronic annotation; IGI genetic interaction; IMP mutant phenotype; ISO sequence orthology; ISS sequence or structural similarity

Genes annotated directly (43):
- Chfr (checkpoint with forkhead and ring finger domains): acts upstream of or within, IDA PMID:22285184
- Nsmce3 (NSE3 homolog, SMC5-SMC6 complex component): involved in, ISS; ISO
- Laptm5 (lysosomal-associated protein transmembrane 5): involved in, IMP (has input Ripk1) PMID:22733818
- Mapk8 (mitogen-activated protein kinase 8): involved in, IMP PMID:29153991
- Stub1 (STIP1 homology and U-Box containing protein 1): involved in, IDA (has input Gpr37) PMID:12150907; IEA; ISO; ISS PMID:10330192
- Phf23 (PHD finger protein 23): involved in, ISS; IBA; IEA
- Paxip1 (PAX interacting (with transcription-activation domain) protein 1): involved in, IMP PMID:18353733
- Rnf111 (ring finger protein 111): acts upstream of or within, IDA PMID:16601693; IMP PMID:16601693
- Hdac3 (histone deacetylase 3): involved in, IMP PMID:26776516
- Nhlrc1 (NHL repeat containing 1): acts upstream of or within, IDA (positively regulates protein ubiquitination) PMID:17908927
- Fgfr3 (fibroblast growth factor receptor 3): acts upstream of or within, IDA (positively regulates protein ubiquitination) PMID:14699054
- Cblb (Cbl proto-oncogene b): acts upstream of or within, IDA PMID:12697763
- Rassf1 (Ras association (RalGDS/AF-6) domain family member 1): involved in, ISS; ISO
- Xiap (X-linked inhibitor of apoptosis): involved in, IBA; IEA
- Birc3 (baculoviral IAP repeat-containing 3): involved in, IBA; ISO
- Npm1 (nucleophosmin 1): acts upstream of or within, IMP PMID:18625840
- Fbxw7 (F-box and WD-40 domain protein 7): involved in, ISS; ISO
- Wfs1 (wolframin ER transmembrane glycoprotein): involved in, IMP (has input Atf6; part of ERAD pathway) PMID:20160352; IEA; ISO
- Ngf (nerve growth factor): acts upstream of or within, IDA PMID:24760869
- Ndfip2 (Nedd4 family interacting protein 2): involved in, IBA; ISO
- Kdm1a (lysine (K)-specific demethylase 1A): acts upstream of or within, ISO PMID:24217620
- Mycbp2 (MYC binding protein 2, E3 ubiquitin protein ligase): involved in, IDA PMID:20534529; IEA; ISO
- Axin1 (axin 1): acts upstream of or within, IDA PMID:16601693; IGI with Rnf111 PMID:16601693; IMP PMID:16601693 | involved in, IMP (part of positive regulation of transforming growth factor beta receptor signaling pathway) PMID:16601693; IEA; ISO
- Mapk9 (mitogen-activated protein kinase 9): involved in, IMP PMID:29153991
- Trib3 (tribbles pseudokinase 3): involved in, IDA PMID:16794074
- Peli1 (pellino 1): acts upstream of or within, IMP PMID:19734906
- Fanci (Fanconi anemia, complementation group I): acts upstream of or within, ISO PMID:18931676 | involved in, IBA
- Wbp1l (WW domain binding protein 1 like): acts upstream of or within, IDA (has input Cxcr4) PMID:31845480; IDA (has input Itch) PMID:31845480; IDA (has input Wwp1) PMID:31845480; IDA (has input Wwp2) PMID:31845480; 1 more
- Rassf5 (Ras association (RalGDS/AF-6) domain family member 5): acts upstream of or within, IMP PMID:22173032
- Cd300ld3 (CD300 molecule like family member D3): acts upstream of or within, IDA PMID:21940676
- Ticam1 (TIR domain containing adaptor molecule 1): acts upstream of or within, IDA PMID:19734906
- Inava (innate immunity activator): involved in, IMP PMID:29420262; IBA; IEA; ISO
- Pttg1ip (pituitary tumor-transforming 1 interacting protein): acts upstream of or within, ISO
- Tm9sf5 (transmembrane 9 superfamily member 5): acts upstream of or within, IMP (has input Dll3) PMID:34635817
- Commd1 (COMM domain containing 1): involved in, ISS; IBA; IEA; ISO
- Cry1 (cryptochrome circadian regulator 1): involved in, IMP PMID:28790135
- Hspa5 (heat shock protein family A (Hsp70) member 5): involved in, IMP PMID:19816510
- Klhl40 (kelch-like 40): involved in, IDA PMID:25940086
- Nod2 (nucleotide-binding oligomerization domain containing 2): involved in, IDA PMID:15620648
- Ndfip1 (Nedd4 family interacting protein 1): involved in, ISS; IBA; ISO
- Huwe1 (HECT, UBA and WWE domain containing 1): involved in, IDA PMID:20534529; ISO
- Rnf180 (ring finger protein 180): acts upstream of or within, IDA PMID:23926250
- Aimp2 (aminoacyl tRNA synthetase complex-interacting multifunctional protein 2): acts upstream of or within, IDA (positively regulates protein ubiquitination) PMID:12819782

Genes annotated directly: involved in, IEA; ISO (14):
Amer1, Angpt1, Cav1, Cul3, Derl1, Gsk3a, Gsk3b, Hspbp1, Lrrk2, Prickle1, Ripk2, Senp2, Ubb, Ube3a

Genes annotated directly: involved in, IBA (4):
- Birc2 (baculoviral IAP repeat-containing 2)
- Birc5 (baculoviral IAP repeat-containing 5)
- Birc7 (baculoviral IAP repeat-containing 7)
- Fbxo33 (F-box protein 33)

Genes annotated directly: involved in, ISO (7):
Arrb1, Dnaja3, Dnajb2, Mapk15, Nscme3l, Rchy1, Septin4

Genes annotated directly: involved in, ISS; IEA; ISO (11):
- Bcl10 (B cell leukemia/lymphoma 10)
- Cdk5rap3 (CDK5 regulatory subunit associated protein 3)
- Fam107a (family with sequence similarity 107, member A)
- Fbxo4 (F-box protein 4)
- Psmd10 (proteasome (prosome, macropain) 26S subunit, non-ATPase, 10)
- Sphk1 (sphingosine kinase 1)
- Sprtn (SprT-like N-terminal domain)
- Tbc1d7 (TBC1 domain family, member 7)
- Tspyl5 (testis-specific protein, Y-encoded-like 5)
- Ube2d1 (ubiquitin-conjugating enzyme E2D 1)
- Ubqln1 (ubiquilin 1)

Further genes annotated to more specific terms (30):
- Arrdc3 (arrestin domain containing 3)
- Arrdc4 (arrestin domain containing 4)
- Bmi1 (Bmi1 proto-oncogene, polycomb ring finger)
- Cdc14b (CDC14 cell division cycle 14B)
- Cdc20 (cell division cycle 20)
- Ddx3x (DEAD box helicase 3, X-linked)
- Fancm (Fanconi anemia, complementation group M)
- Fzr1 (fizzy and cell division cycle 20 related 1)
- Gabarap (gamma-aminobutyric acid receptor associated protein)
- Hamp (hepcidin antimicrobial peptide)
- Hamp2 (hepcidin antimicrobial peptide 2)
- Kctd10 (potassium channel tetramerisation domain containing 10)
- Marchf7 (membrane associated ring-CH-type finger 7)
- Mastl (microtubule associated serine/threonine kinase-like)
- Mta1 (metastasis associated 1)
- Nmi (N-myc (and STAT) interactor)
- Pdcd6 (programmed cell death 6)
- Pef1 (penta-EF hand domain containing 1)
- Prkn (parkin RBR E3 ubiquitin protein ligase)
- Ptpn22 (protein tyrosine phosphatase, non-receptor type 22 (lymphoid))
- Rbx1 (ring-box 1)
- Rnf40 (ring finger protein 40)
- Rps2 (ribosomal protein S2)
- Skp2 (S-phase kinase-associated protein 2)
- Spsb4 (splA/ryanodine receptor domain and SOCS box containing 4)
- Tsg101 (tumor susceptibility gene 101)
- Ube2n (ubiquitin-conjugating enzyme E2N)
- Ube2s (ubiquitin-conjugating enzyme E2S)
- Ube2v1 (ubiquitin-conjugating enzyme E2 variant 1)
- Ube2v2 (ubiquitin-conjugating enzyme E2 variant 2)
